# NADP+ nucleosidase activity

Organism: Dictyostelium discoideum
Source: Gene Ontology annotations
Aspect: molecular function
Evidence codes: IEA electronic annotation

Catalysis of the reaction: NADP+ + H2O = ADP-D-ribose 2'-phosphate + nicotinamide + H+.

Genes annotated directly (3):
- DDB_G0287321 (hypothetical protein): enables, IEA
- DDB_G0283429 (hypothetical protein): enables, IEA
- DDB_G0291083 (hypothetical protein): enables, IEA

Identifier: GO:0050135
Synonyms: NADP nucleosidase activity; NADP(+) nucleosidase activity
Parent terms: is a hydrolase activity, hydrolyzing N-glycosyl compounds
